Organism: Homo sapiens
Source: Alliance of Genome Resources disease annotations
Evidence codes: IAGP association of genotype and phenotype

Associated genes (3):
- FOXP2 (forkhead box P2): implicated, IAGP PMID:20649982
- DRD2 (dopamine receptor D2): implicated, IAGP PMID:23691092
- ANKK1 (ankyrin repeat and kinase domain containing 1): implicated, IAGP PMID:23691092

Associated genes: implicated, IAGP (7):
- CCT3 (chaperonin containing TCP1 subunit 3)
- CACNA1I (calcium voltage-gated channel subunit alpha1 I)
- GABBR1 (gamma-aminobutyric acid type B receptor subunit 1)
- ARPC4 (actin related protein 2/3 complex subunit 4)
- GRIA2 (glutamate ionotropic receptor AMPA type subunit 2)
- UBE4A (ubiquitination factor E4A)
- TAF8 (TATA-box binding protein associated factor 8)

Further genes annotated to more specific terms (27):
DNAAF4 CNTNAP2 TNPO1 EEF1D TIAM1 DRD4 DCDC2 TANC2 FOXP1 CHD3 RNU4-2 TM4SF20 DCLK2 ORAI1 TIAM2 GAMT TNPO2 DHX30 GON4L DCX FBXW7 MED16 NAV3 STIM1 TANC1
CACNA1C DCLK1

Disease: language disorder
A communication disorder that involves the processing of linguistic information.
Identifier: DOID:93
Synonyms: acquired language disorder; acquired language disorders; language disorders
Parent terms: is a communication disorder
Child terms with annotated genes: neurodevelopmental disorder with variable motor and speech impairment (1); Li-Takada-Miyake syndrome (1); neurodevelopmental disorder with thin corpus callosum, hypotonia, and absent language (1); dyslexia (9); Language Development Disorders (17)
